intersegmental vein
Danio rerio, ZFIN single-gene phenotypes, by affected structure or process

Veins that connect the posterior cardinal vein and the dorsal longitudinal anastomotic vessel. They run along the vertical myotomal boundaries. They form from primary intersegmental vessels that are contacted by secondary angiogenic sprouts from the posterior cardinal vein and take on the characteristics of veins.  These eventually link with other secondary sprouts from the posterior cardinal vein to form the parachordal vessel.

Identifier: ZFA:0001057
Synonyms: ISV
Parent terms: is a vein; is a intersegmental vessel
Aspect: zebrafish anatomy

Genes whose perturbation gives this phenotype (40):
- amotl2a (angiomotin like 2a): (closed) s843Tg; sd2Tg + MO1-amotl2a ZDB-PUB-140513-22
- amotl2b (angiomotin like 2b): (closed) s843Tg; sd2Tg + MO1-amotl2b + MO2-amotl2b + MO3-amotl2b ZDB-PUB-140513-22
- bmper (BMP binding endothelial regulator): (malformed) y1Tg + MO3-bmper ZDB-PUB-130605-21
- camsap2b (calmodulin regulated spectrin associated protein family member 2b): (angiogenic sprout decreased length) zf495Tg + MO1-camsap2b ZDB-PUB-180317-13; (morphology) zf495Tg + MO1-camsap2b ZDB-PUB-180317-13; (sprouting angiogenesis process quality) zf495Tg + MO1-camsap2b ZDB-PUB-180317-13; 1 more
- cd93 (CD93 molecule): (morphology) cd93<cq29/cq29>; zf745Tg ZDB-PUB-161224-11
- clec14a (C-type lectin domain containing 14A): (morphology) clec14a<cq30/cq30>; zf745Tg ZDB-PUB-161224-11
- dhx15 (DEAH-box helicase 15): (spatial pattern) dhx15<idb1/idb1>; la116Tg; zf3396Tg ZDB-PUB-211022-4; (increased diameter) dhx15<idb1/idb1>; la116Tg; zf3396Tg ZDB-PUB-211022-4
- dll4 (delta like canonical Notch ligand 4): (blood vessel endothelial cell increased amount) ubs1Tg + MO1-dll4 ZDB-PUB-190613-12; (increased amount) hu5333Tg; hu7135Tg + MO4-dll4 ZDB-PUB-210309-4
- eng (endoglin): (broken) y1Tg + MO1-eng ZDB-PUB-190509-3; (decreased distribution) y1Tg + MO1-eng ZDB-PUB-190509-3; (spatial pattern) y1Tg + MO1-eng ZDB-PUB-190509-3; 4 more
- enox1 (ecto-NOX disulfide-thiol exchanger 1): (absent) zf531Tg + MO1-enox1 + MO2-enox1 ZDB-PUB-140101-37; (absent) y1Tg + MO1-enox1 + MO2-enox1 ZDB-PUB-140101-37
- ephb4a (eph receptor B4a): (increased amount) y1Tg + MO3-ephb4a ZDB-PUB-140520-6; (increased amount) y1Tg + MO2-ephb4a ZDB-PUB-140520-6
- flt1 (fms related receptor tyrosine kinase 1): (vascular sprouts increased amount) flt1<ka601/ka601>; s843Tg ZDB-PUB-170111-3; (vascular sprouts increased amount) flt1<ka601/+>; s843Tg ZDB-PUB-170111-3; (endothelial cell increased amount) flt1<ka601/ka601>; y7Tg ZDB-PUB-170111-3; 2 more
- flt4 (fms related receptor tyrosine kinase 4): (decreased length) WT + MO3-flt4 ZDB-PUB-140830-2; (absent) flt4<um131/um131>; y1Tg ZDB-PUB-160914-3; (decreased length) y1Tg + MO3-flt4 ZDB-PUB-140830-2; 3 more
- gata2a (GATA binding protein 2a): (decreased length) s843Tg + MO2-gata2a ZDB-PUB-110803-11; (decreased length) s843Tg + MO1-gata2a ZDB-PUB-110803-11
- gja5b (gap junction protein, alpha 5b): (increased branchiness) gja5b<dtq270/dtq270>; s843Tg ZDB-PUB-190228-3; (cell population proliferation increased occurrence) gja5b<dtq270/dtq270>; s843Tg ZDB-PUB-190228-3; (endothelial cell proliferation increased occurrence) gja5b<dtq270/dtq270>; s843Tg ZDB-PUB-190228-3; 3 more
- grb2b (growth factor receptor bound protein 2b): (increased amount) grb2b<mu404/+>; hu5333Tg; hu7135Tg ZDB-PUB-210309-4; (decreased amount) grb2b<mu404/mu404>; hu5333Tg; hu7135Tg ZDB-PUB-210309-4
- hlx1 (H2.0 like homeo box 1): (shortened) s843Tg + MO1-hlx1 + MO2-hlx1 ZDB-PUB-120830-18; (sprouting angiogenesis delayed) s843Tg + MO1-hlx1 + MO2-hlx1 ZDB-PUB-120830-18; (blood circulation disrupted) WT + MO1-hlx1 + MO2-hlx1 ZDB-PUB-120830-18; 5 more
- itga2b (integrin subunit alpha 2b): (physical quality) y7Tg + MO4-itga2b ZDB-PUB-090828-16
- kdrl (kinase insert domain receptor like): (decreased length) WT + MO5-kdrl ZDB-PUB-140830-2; (hypoplastic) y1Tg + MO5-kdrl ZDB-PUB-140830-2; (decreased length) y1Tg + MO5-kdrl ZDB-PUB-140830-2
- krit1 (KRIT1 ankyrin repeat containing): (unlumenized) krit1<ty219c/ty219c>; y1Tg (AB) ZDB-PUB-101018-2
- mettl3 (methyltransferase like 3): (morphology) mettl3<hzu103/+> ZDB-PUB-210401-12; (morphology) mettl3<hzu103/hzu103> ZDB-PUB-210401-12
- mir10a (microRNA 10a): (decreased branchiness) s843Tg + MO5-mir10a ZDB-PUB-160131-2
- mir10b-1 (microRNA 10b-1): (decreased branchiness) s843Tg + MO1-mir10b-1 ZDB-PUB-160131-2
- pak4 (p21 protein (Cdc42/Rac)-activated kinase 4): (absent) s843Tg + MO2-pak4 ZDB-PUB-110803-11; (decreased length) s843Tg + MO1-pak4 ZDB-PUB-110803-11
- pik3c2a (phosphatidylinositol-4-phosphate 3-kinase, catalytic subunit type 2 alpha): (decreased length) WT + MO1-pik3c2a ZDB-PUB-140830-2
- prkd1 (protein kinase D1): (malformed) y1Tg + MO1-prkd1 (AB) ZDB-PUB-130805-28; (malformed) y1Tg + MO2-prkd1 (AB) ZDB-PUB-130805-28
- rasa1a (RAS p21 protein activator (GTPase activating protein) 1a): (increased amount) y1Tg + MO1-rasa1a ZDB-PUB-140520-6
- scube1 (signal peptide, CUB domain, EGF-like 1): (endothelial tip cell decreased speed) scube1<as401/as401>; ci5Tg; y7Tg (AB) ZDB-PUB-210401-11
- scube2 (signal peptide, CUB domain, EGF-like 2): (endothelial tip cell decreased speed) scube2<as403/as403>; ci5Tg; y7Tg (AB) ZDB-PUB-210401-11; (blood circulation disrupted) scube2<as403/as403>; sd2Tg; y1Tg (AB) ZDB-PUB-210401-11; (blood circulation process efficacy) scube2<as403/as403>; sd2Tg; y1Tg (AB) ZDB-PUB-210401-11; 3 more
- sec14l8 (SEC14-like lipid binding 8): (morphology) s843Tg + MO2-sec14l8 ZDB-PUB-190410-5
- svep1 (sushi, von Willebrand factor type A, EGF and pentraxin domain containing 1): (decreased amount) svep1<hu4767/hu4767>; hu5333Tg; y1Tg ZDB-PUB-170210-6
- tars1 (threonyl-tRNA synthetase 1): (increased branchiness) tars1<cq16/cq16>; s843Tg (AB) ZDB-PUB-160320-9
- tie1 (tyrosine kinase with immunoglobulin-like and EGF-like domains 1): (truncated) s843Tg + MO1-tie1 ZDB-PUB-091120-8
- tm4sf1 (transmembrane 4 L six family member 1): (increased amount) tm4sf18<umc201/umc201> ZDB-PUB-190613-12; (blood vessel endothelial cell decreased amount) tm4sf18<umc201/umc201> ZDB-PUB-190613-12; (decreased amount) tm4sf18<umc201/+> ZDB-PUB-190613-12; 1 more
- trpc1 (transient receptor potential cation channel, subfamily C, member 1): (filopodium decreased length) y1Tg + MO1-trpc1 ZDB-PUB-100302-15; (decreased size) y1Tg + MO2-trpc1 ZDB-PUB-100302-15; (decreased size) y1Tg + MO1-trpc1 ZDB-PUB-100302-15
- twsg1b (twisted gastrulation BMP signaling modulator 1b): (malformed) y1Tg + MO1-twsg1b ZDB-PUB-130605-21
- vegfc (vascular endothelial growth factor c): (decreased amount) vegfc<um18/um18> ZDB-PUB-160914-3; (decreased amount) vegfc<um18/um18>; y1Tg/y1Tg ZDB-PUB-130322-28
- vhl (von Hippel-Lindau tumor suppressor): (vascular sprouts increased amount) vhl<hu2117/hu2117>; s843Tg ZDB-PUB-170111-3
- wnk1a (WNK lysine deficient protein kinase 1a): (hypoplastic) y1Tg + MO1-wnk1a ZDB-PUB-140830-2; (decreased length) y1Tg + MO1-wnk1a ZDB-PUB-140830-2; (decreased length) WT + MO1-wnk1a ZDB-PUB-140830-2
- wnk1b (WNK lysine deficient protein kinase 1b): (decreased length) y1Tg + MO4-wnk1b ZDB-PUB-140830-2; (hypoplastic) y1Tg + MO4-wnk1b ZDB-PUB-140830-2; (decreased length) WT + MO4-wnk1b ZDB-PUB-140830-2
